# regulation of modification of postsynaptic actin cytoskeleton

Organism: Canis lupus familiaris
Source: Gene Ontology annotations
Aspect: biological process
Evidence codes: IEA electronic annotation

Any process that modulates the frequency, rate or extent of modification of postsynaptic actin cytoskeleton.

Genes annotated directly (1):
- PRMT8 (protein arginine methyltransferase 8): involved in, IEA

Identifier: GO:1905274
Synonyms: regulation of postsynaptic actin cytoskeleton remodelling
Parent terms: is a regulation of modification of postsynaptic structure
Regulates: regulates modification of postsynaptic actin cytoskeleton
